# extracellular transport

Organism: Gallus gallus
Source: Gene Ontology annotations
Aspect: biological process
Evidence codes: IEA electronic annotation

The transport of substances that occurs outside cells.

Genes annotated directly (1):
- ARRDC1 (arrestin domain containing 1): involved in, IEA

Further genes annotated to more specific terms (7):
CCDC103, CCDC39, CCDC40, DNAAF2, LRRC6, OFD1, SPAG17

Identifier: GO:0006858
Parent terms: is a transport
Child terms with annotated genes: epithelial cilium movement involved in extracellular fluid movement (7)
